interleukin-8-mediated signaling pathway
Mus musculus, Gene Ontology annotations

The series of molecular signals initiated by interleukin-8 binding to its receptor on the surface of a cell, and ending with the regulation of a downstream cellular process, e.g. transcription.

Identifier: GO:0038112
Synonyms: IL-8-mediated signaling pathway; interleukin-8-mediated signalling pathway
Parent terms: is a cytokine-mediated signaling pathway; part of cellular response to interleukin-8
Aspect: biological process
Evidence codes: IEA electronic annotation; ISO sequence orthology

Genes annotated directly: involved in, IEA; ISO (5):
- Cxcr1 (C-X-C motif chemokine receptor 1)
- Cxcr2 (C-X-C motif chemokine receptor 2)
- Gnai1 (G protein subunit alpha i1)
- Pik3ca (phosphatidylinositol-4,5-bisphosphate 3-kinase catalytic subunit alpha)
- Raf1 (Raf1 proto-oncogene, serine/threonine kinase)
